UV-sensitive syndrome
Homo sapiens, Rat Genome Database disease ontology annotations

A skin disease characterized by photosensitivity and liver spots (solar lentigines).

Identifier: DOID:0060240
Parent terms: is a autosomal recessive disease; is a syndrome; is a photosensitivity disease
Child terms with annotated genes: UV-Sensitive Syndrome 2 (1); UV-Sensitive Syndrome 1 (1); UV-Sensitive Syndrome 3 (1)
Evidence codes: EXP inferred from experiment

Genes annotated directly (3):
- ERCC6 (ERCC excision repair 6, chromatin remodeling factor): EXP from CTD PMID:26972010
- UVSSA (UV stimulated scaffold protein A): EXP from CTD PMID:22466610
- ERCC8 (ERCC excision repair 8, CSA ubiquitin ligase complex subunit): EXP from CTD
